Gene signatures from one study
Organism: Homo sapiens
Source: MSigDB 2026.2.Hs, chemical and genetic perturbations

127 genes: IGFBP5, MMP1, MGAT5, NOG, RBPMS, TSPAN31, CADPS2, ZBTB47, SLC14A1, KLC1, PPFIA4, CEMIP, PLA2G7, IREB2, MLLT3, ETFA, KDR, FN1, CREB3L1, SPRY4, NPTN-IT1, CCDC141, ARMH4, MSANTD2, LINC00907, TENT5C, ANK3, KMT5B, ZNF395, TBC1D8B, MCOLN3, PDK1, ANGPTL4, PRKRA, TM4SF1, MIRLET7BHG, CLIP1, PPP1R3B, CXCR4, FOXA1, CDC50B, GPR160, RIN2, ITPR1, C5, PFKFB4, PCSK1N, TSPAN8, TRIB2, TMEM45A, AKR1C3, TRABD2B, ANG, PDLIM4, DEPP1, NDRG1, SPARC, ST3GAL1, WHAMMP4, ITGB8, SRGAP3, COL1A1, DNAH5, RAP2A, ANKRD36B, EXOC6, LINC00960, PAK3, MMP13, CRIP1, VASH1, GUSBP14, STK17B, BAMBI, MMP10, GXYLT2, NFKBIZ, EPHB3, RPS27P19, FAM131B, CSGALNACT1, CNTNAP3, PGAP1, PPL, APOBEC3G, ITPKB, ENO2, CDH12, MAGEA3, C2CD4A, DHRS2, ZNF292, PAK6, NAA25, CXCL16, DENND1B, ALK, ARID2, STON1, CCDC150, MCTP2, SLC22A23, TLCD4, CFAP96, ZDHHC13, PHEX, CCNG2, TP53INP1, RBP4, WNK3, TMTC1, TCN1, MCAM, TTN, ZFP64, PDK3, ID2, VWA5A, ACSL3, MBTD1, TPM4, NNMT, ARF3, SYT17, OBSL1, ENSG00000310519, TET1
These are: Genes down-regulated in PC-3 cells (prostate cancer) stably expressing ST7 off a plasmid vector. Source: Table S1 Fold change < 0.5.
Set name: HOOI_ST7_TARGETS_DN

97 genes: ID3, MEGF6, PMPCB, LY6E, PRR5, TNKS2, CALB1, IL6ST, SLC27A2, C3orf52, ASNS, MAP3K14, MED13L, RESF1, IL7R, GLIPR1, PI3, TNPO3, LINC02249, STRIP2, RGMB, FLNC, RBP7, IL31RA, ADAMTS6, SOX30, STON2, SUGT1, ATF3, DPYD, SYT1, FHL1, PAXBP1, ARHGAP18, JCAD, MEST, NLN, ACACB, DPY19L2P2, KLHL29, LHX6, KRTAP2-3, GPR87, NAPEPLD, UGCG, ZNF385D, WASL, BAIAP2L1, FGF5, MRPS25, METTL21A, ZNF616, CDA, PDAP1, TBL1X, FUT8-AS1, SMKR1, RUNX2, LRWD1, ADGRG6, AHCYL2, SLC35G1, PPP1R35, CYP2U1, TGFA, CLCN4, EVA1A, CERT1, PODXL, ISOC2, ANXA3, ANKRD33B, RFWD3, NEXN, SNAI2, LPXN, CDH11, CPLX1, IL32, IL15, SERPINE1, ARHGAP26, LAMB3, KLHDC10, OGFRL1, CCBE1, MYO6, ENSG00000291065, PCGF5, CCSER2, ZBED8L, INPP4B, TRIP6, TMEM168, RCL1, ENDOD1, PEG10
These are: Genes up-regulated in PC-3 cells (prostate cancer) stably expressing ST7 off a plasmid vector. Source: Table S1: Fold change > 2.
Set name: HOOI_ST7_TARGETS_UP

Publication: Hooi CF et al., PMID 16474848
Abstract: Multiple lines of evidence have provided compelling evidence for the existence of a tumor suppressor gene (TSG) on chromosome 7q31.1. ST7 may be the target of this genetic instability but its designation as a TSG is controversial. In this study, we show that, functionally, ST7 behaves as a tumor suppressor in human cancer. ST7 suppressed growth of PC-3 prostate cancer cells inoculated subcutaneously into severe combined immunodeficient mice, and increased the latency of tumor detection from 13 days in control tumors to 23 days. Re-expression of ST7 was also associated with suppression of colony formation under anchorage-independent conditions in MDA-MB-231 breast cancer cells and ST7 mRNA expression was downregulated in 44% of primary breast cancers. Expression profiling of PC-3 cells revealed that ST7 predominantly induces changes in genes involved in re-modeling the extracellular matrix such as SPARC, IGFBP5 and several matrix metalloproteinases. These data indicate that ST7 may mediate tumor suppression through modification of the tumor microenvironment.
